# NSC640353

Organism: Homo sapiens
Source: DSigDB
Evidence: ChEMBL activity

Targets (2):
- NQO1 (NAD(P)H quinone dehydrogenase 1)
- NQO2 (N-ribosyldihydronicotinamide:quinone dehydrogenase 2)
